Organism: Homo sapiens
Source: ChEA3, GTEx co-expression library
Content: the 300 genes whose expression follows the factor's most closely across GTEx samples

Co-expressed genes (300):
TTYH1 GAREM2 MLC1 HEPACAM BCAN NPAS3 KCNJ10 NR2E1 SOX2 MMD2 NWD1 POU3F2 PSD2 GPR37L1 OBI1-AS1 CSPG5 MT3 SFXN5 CDH20 ADCYAP1R1 BAALC MIR9-1HG FAM171B CTNND2 GABRG1
HHIPL1 GDF1 PTPRZ1 MEGF10 SLC25A18 LHX2 POU3F3 ACBD7 NTSR2 NCAN GPRC5B ARHGEF26-AS1 GPC5 GPM6B SCD5 ENHO PEA15 TUBB2B GRM3 NTRK2 METRN STOX1 ETNPPL FAM181B AQP4
NLGN3 OSTM1-AS1 LINC02123 MIR9-2HG GABRA2 SLC1A2 DCLK2 LIX1 AIFM3 ARNT2 ELOVL2 SLC6A1 IL17D MTSS2 PHLPP1 NKAIN4 SLC1A3 MED29 PANTR1 DDAH1 GLUD1 SLITRK2 KCNIP1 CRB2 RANBP3L
C18orf32 PCDH9 FAM107A PLEKHB1 CABLES1 RGS20 PPP2R2C PALM PHACTR3 GPR143 LYPD1 LSAMP MRO ADGRB1 OLFM2 CTNNA2 FAM171A1 NDP OLIG1 DIPK1C PTN ADORA1 GNAO1 SLC15A2 WDFY3-AS2
FBXO2 LINC01114 GRID1 OMG PHYHIPL OLIG2 PCYT1B CHST10 MAPK10 LRRC4B SLC39A12 CPE SMOX ALDH7A1 ASPNAT GDF11 ASB3 ATP1B2 TSC22D4 B3GAT1 LHFPL3 STON2 FAM168A PPP2R2B RFTN2
ATP1A2 ITPK1 MAPK4 HMX1 WASF3 CST3 RLBP1 PON2 YWHAE OPHN1 AHCYL1 NR4A2 ACSBG1 TMEM132A DTNA TNR KIAA0930 HCN2 PCDHGC3 RASL10A CACNG4 SLCO1C1 SMIM45 CLIP2 CRB1
AMZ1 CDK2AP1 ITM2C PLPPR1 ASTN1 TP53BP2 DLL3 ELFN2 MDGA2 FOXG1 NDRG2 NRG3 DSCAM FEZ1 ENOPH1 PAQR8 SYT11 FMN2 ATAT1 DBX2 LINC00499 NACC2 CDIP1 TMEM229A POLR3H
KBTBD11 ASPHD1 NORAD SHISA7 VAC14-AS1 SLC18B1 GABBR1 THRA APC2 LGI1 SRI CHST1 ALDH5A1 ERBB4 CADM2 MAGI2 PRTFDC1 PAAF1 TSR2 CDH4 CASKIN1 GRIK4 NKAIN3 PTPRA NIM1K
BRINP2 SCG3 GPR27 BDNF-AS CACNG7 CSAG1 LANCL2 AMER2 MTURN ASIC1 LRRC3B CTXN1 TSPAN7 TNIK TMEFF1 SCRG1 HDAC11 KLHL32 ADCY8 LINC01998 GET1 FAM120C ZNF428 ADCY2 CSMD3
LLGL1 LMTK3 NCAM2 SERP2 ALDH6A1 RAB40B ABI2 FXYD7 ALDOC PITPNC1 C12orf76 VSTM2B LMF1 SNN COPS9 USP46 APLP1 RAB11FIP4 ANKS1B ABAT ENKUR HSD11B1L ASRGL1 SOX8 KIF1A
SNPH ROM1 PPP2CB ADGRB2 SEPTIN7 HAGHL BEX4 HIPK2 C1orf122 MAP3K10 SLC48A1 RAB41 CCDC106 ABR QKI CYP46A1 VXN LINC01102 TMEM151A ARF3 GNA12 DPYSL2 MCF2L2 SLC25A23 DCX
BAIAP2-DT GABRB1 FAM169A BRD3OS AMOT SPOCK3 LINC01122 NGRN NECAB2 DLG2 LRP1B IGIP PCDH10 HDDC2 LGI3 FAM219A CPNE6 SLC9A6 MORN4 BTBD17 BRINP3 ERI3 TRIM2 DEAF1 RNF208

Transcription factor: SALL3 (spalt like transcription factor 3)
